# cell proliferation in forebrain (GO:0021846)

Organism: Mus musculus
Source: miEAA, GO Annotations indirect mature

microRNAs (76):
mmu-miR-297b-5p, mmu-miR-675-3p, mmu-miR-344e-3p, mmu-miR-5101, mmu-miR-599, mmu-miR-466d-5p, mmu-miR-200c-3p, mmu-miR-452-3p, mmu-miR-338-5p, mmu-miR-1894-5p, mmu-miR-429-3p, mmu-miR-7b-5p, mmu-miR-183-5p, mmu-miR-297c-5p, mmu-miR-466l-5p, mmu-miR-33-5p, mmu-miR-1901, mmu-miR-9-5p, mmu-miR-3109-3p, mmu-miR-1198-5p, mmu-miR-223-3p, mmu-miR-19b-3p, mmu-miR-466p-5p, mmu-miR-3059-5p, mmu-miR-669h-3p,
mmu-miR-3071-5p, mmu-miR-590-3p, mmu-miR-1948-3p, mmu-miR-669i, mmu-miR-343, mmu-miR-24-3p, mmu-let-7a-5p, mmu-miR-1970, mmu-miR-669j, mmu-miR-200b-3p, mmu-miR-448-3p, mmu-miR-5127, mmu-miR-664-3p, mmu-miR-410-3p, mmu-miR-215-5p, mmu-miR-27a-3p, mmu-miR-26a-5p, mmu-miR-337-3p, mmu-miR-324-3p, mmu-miR-466k, mmu-miR-466i-5p, mmu-miR-466a-5p, mmu-miR-136-5p, mmu-miR-124-5p, mmu-miR-149-5p,
mmu-miR-344d-3p, mmu-miR-511-3p, mmu-miR-15a-5p, mmu-miR-758-3p, mmu-miR-141-3p, mmu-miR-16-5p, mmu-miR-297a-5p, mmu-let-7b-5p, mmu-miR-200a-3p, mmu-miR-150-5p, mmu-miR-192-5p, mmu-miR-666-5p, mmu-miR-712-5p, mmu-miR-466e-5p, mmu-miR-124-3p, mmu-miR-3473c, mmu-miR-205-5p, mmu-miR-1187, mmu-miR-30e-5p, mmu-miR-196a-5p, mmu-miR-1298-5p, mmu-miR-409-3p, mmu-miR-692, mmu-miR-301b-3p, mmu-miR-17-5p,
mmu-miR-669k-3p
